Organism: Homo sapiens
Source: Harmonizome dataset GO Molecular Function Annotations
Set type: molecular function
Association: gene-molecular function associations from curated gene annotations
Measurement: association by literature curation

Genes (783):
RRAS2 ABCG1 ABCG8 NUDT10 ATP9A ATP11A MYO1C ATP1A4 RUVBL1 IFIH1 RND2 ABCA5 ABCA13 RRAGB ATP5F1D ENPP3 ATP5PD GNAO1 KIFC3 GMPS DDX23 RFC4 ATP13A4 KIF1B ATP8B2
PPA2 NUDT1 SRPRA TOR1A HSP90AA1 RFC5 ATP8A1 NUDT18 ATAD2B TUBA3E RASL10A RAB15 DDX19B DNAH11 NUDT15 REM2 ATP11B ABCC2 DDX41 RAB35 DNAH14 GBP2 RND1 GNAI1 TAPBP
ATP8B3 CHD6 CILP ATP6V1G2 RABL2A KIF2A RFC2 GNAS DNAH12 STARD9 ATP2B2 DDX19A KIF14 ENTPD3 UPF1 KIF9 ABCA12 SMARCAL1 NKIRAS1 TUBB2B ABCB11 GBP3 FANCM DYNLT3 RAB8A
MYH13 DCTPP1 MYL6B RHOF FIGNL1 DDX18 RAB5C MYO3B PSMC4 ENTPD8 MYL3 VWA8 RAB32 MSH6 ABCA2 NUDT2 DNHD1 RHOJ MCM8 GBP4 MYO7A MYO6 CILP2 DHX58 RAD51D
EIF4A3 DYNLT1 ATP7A SETX RAB37 DCP2 RAB5A ABCC9 RBBP4 ATP2C2 DHX16 POLQ ARF1 KIF18A ATP12A RNF112 GTF2H4 DSCC1 CGN THTPA ATP6V1D RNF213 LHPP RAB40B GTF2H1
MYH6 RECQL ARF6 ATP6V1A ABCD4 GNAT2 ATP2B1 ARL2 DDX5 RAB7A GNL3 GBP7 DNAI1 TUBA1B RAB24 DNM2 TUBD1 RAB21 HSPA5 OLA1 OPA1 MCM9 RAB41 DQX1 ATP6V1E1
ABCC5 RAP1GAP RUVBL2 ATP6AP1 ATAD2 TUBG2 PSMC2 IDE CFTR HELZ2 GSPT1 GNB2 RAB40AL CCNH RAD54L PCYOX1 DHX32 KLC3 DDX60 HSPD1 EIF5 RIT2 RAB25 RAB42 MSH5
IGHMBP2 RHOB MTIF2 RAB5B WRN DHX57 NUDT3 ATP2A2 ATP1A2 ABCC8 SMARCA4 ATP5ME RAB3D ATP13A5 FXYD2 RALB RAN TTF2 ARHGAP5 TAP2 ARL3 ENPP2 PSMC5 HELLS RHOBTB3
RAB22A TOP2B KIF3A ARL8B RRAGC GNG5 MT-ATP6 DDX43 RAB33B ABCA8 DNAH6 RAD51B DDX53 RAB19 KATNA1 ATP5F1E TUBB2A RAD54B MCM4 GNG3 RRAS TBCC RHOT2 GNA13 GNB5
SEPTIN4 GNG10 MOV10 GNAT3 ADSS1 RAB6A DDX47 GNA14 ARL8A ATP1B1 ABCA4 DNAH8 RHOQ RECQL4 ADPRM ATP5MF PSMC1 RAC2 ARFRP1 RRAGD ATP6V1C1 TUBB6 KLC2 EIF4A2 DHX15
ALPL ARF4 DHX37 LRRK2 ATP6V1B2 DDX52 KIF20B MTG2 PRUNE2 SMARCA1 RAB43 DDX46 MYO18A SPAST DNAH2 MRAS PMS1 PICK1 ATP13A2 CHD2 KIF26A TAP1 MYO10 ATP5PF RHOA
ACYP2 SRP54 MYH8 ATP1B3 GTPBP1 EIF2S3 ENPP1 ATP2C1 KIF1A DNM1L ATP8A2 GNGT1 HELQ ABCE1 RNGTT ABCA1 TUBB8 BBS4 ABCD1 GNA12 FHIT ATP10A XRCC3 GPN1 PIF1
EIF4A1 DCTN1 CHD4 MT-ATP8 ATP6V0E1 RASD2 ATP6V1C2 TUBB4A ATP4A LSG1 EEFSEC TUBA1A MYO3A ABCG5 KIF26B SRCAP MYH4 HBS1L RAD51C BPTF ABCA9 NUDT14 ATP5PB GSPT2 DYNLRB1
RAB3A DYNLT2 ATL2 BLM XRCC2 RRAD MRE11 ERCC6L2 ATP6V1F GNB3 MLH1 GNAI2 LONP1 DDX6 RTEL1 ERCC6L ATP2A3 DCTN2 ATL1 RAD51 MYH2 CHD8 KIF19 NUDT4 CRBN
ABCC1 PEX6 WRNIP1 ATP1A3 ATP6V1H ENPP4 RAP1A SWSAP1 ABCB6 ABCC12 NUDT11 CHD3 ITPA NBN DNALI1 RIGI LONRF3 RAB20 DYNC2LI1 CDC42 ABCF2 NUDT9 DOLPP1 SAR1B CCT8
ATP6V0A1 DNM1 TUBE1 ABCG2 GNG8 DDX51 KIF21B SKIC2 MYL6 DDX49 ACIN1 CARNS1 DMC1 KIF15 ATP6V0E2 MCM2 GIMAP7 RAB39A TNNT3 GNB1 KIF25 HFM1 DDX42 RAP1B HLTF
SEPTIN9 DHX8 PRUNE1 DICER1 TCIRG1 MYO1B DNAH1 RAB1B CDC45 MYO5C SLC25A42 DDX10 ATP1A1 RAB11B MX2 ARHGDIB KATNAL1 TUFM RAB33A DDX21 EFL1 MYO9A PPA1 ATP5F1B GBP5
MDN1 RAB8B KIF4B GNAT1 MYO1D MX1 KIF27 DNA2 DYNC1LI1 PTPA RALBP1 SMARCA2 NOA1 GNL2 ENTPD4 G3BP1 ABCA6 TOR3A FBH1 DHX30 PHOSPHO1 DDX11 CENPE TRPM2 VPS4A
RAC1 DYNC1I2 RAB23 ABCC6 CHD7 DHX40 RFC1 IFT22 KIF24 ERCC6 ATP2B3 AK6 RASD1 MYO1F RAB2A NSF GTF2H3 RAP2A GNGT2 RAB39B MYO19 MCM5 DNAH9 RAB1A TUBB
TUBA1C RAB4A ATP6V1G3 HSPA8 KIFC1 KIF22 ABCA7 DNAH3 CGNL1 MACF1 GTPBP2 RAB11A MYO9B TDRD9 KATNB1 ATP7B MYO1E KIF3C ABCC4 RAB12 GBP1 RABL2B KIF23 RALA DYNC1I1
ATP2B4 SMARCAD1 ATF7IP RAB6B DNAL4 MYO1G MLH3 DDX55 XRCC6 GFM2 RAB6C RRAGA SMARCA5 ERCC2 GBP6 DYNC1H1 PSMD6 MYH1 RFC3 DNM3 KIF3B EEF1A1 MCM3 TOP1MT ATP6V0A4
DDX17 MTG1 TRIM23 GFM1 ABCG4 DDX3X DDX3Y ATP10B ABCC10 ABCF3 SEPTIN5 CHD9 ARL4C RAB14 RND3 RAB36 EFTUD2 GTPBP10 VCP MSH2 RAB27A GNAQ ABCD3 RAB38 DYNC2H1
ATP11C ATP13A3 ATP6V0A2 CLPX ZRANB3 DNAH5 MSH3 ATP8B4 ATRX TUBG1 ATP5PO DDX56 DDX60L KIF7 ATP9B MFN2 RSF1 ATP6AP1L GTF2F2 DDX54 GET3 ABCC11 EEF1A2 TOP2A MYH3
AGAP3 KIF12 RASEF CANT1 ATP6V0D1 HSPA6 PSMC3 KIF13A ACTC1 KIF17 ASCC3 GUF1 CHD1L ATL3 GNL1 KIF13B DDX59 NUDT16L1 ATP5MG MYO5A ATP5F1A KIF1C DDX25 DYNLL2 RAD50
ABCD2 KIF5A ERCC3 MCM6 SUPV3L1 DUT APPBP2 ARL4D KIF4A YTHDC2 KIF16B KLC1 DHX36 RAB18 MYO15A TOP1 DNAJC27 KIF5B ATP1B2 DHX9 ENTPD1 RAB10 MYO7B PSMC6 ABCB10
RHOU LONRF1 ATP13A1 DIRAS3 RAB29 DDX24 ATP6V1E2 ARF5 SMC1A RAC3 ARF3 RAD54L2 RAB2B RAB26 BTAF1 MYO5B FIGN NUDT16 ABCA10 DNAH7 DDX1 GTPBP3 GNG11 GNAL MYH10
ABCF1 RAB3B ANXA1 DYNLRB2 GEM RABL3 ATP5F1C DDX39B RAB40A TUBB3 KLC4 SNRNP200 TUBA4A RERG GNAZ MYH7B DDX50 XRCC5 KIFC2 ABCB8 ATP4B RAB13 DYNLL1 RHOT1 ABCC3
DHX29 DDX31 RAB28 MYO16 DIRAS1 KIF5C DXO NUDT7 TOR1B SMC3 MOV10L1 CHD5 EEF2 KIF11 DYNC1LI2 NKIRAS2 CHD1 KIF18B ENTPD2 PEX1 MTREX SHPRH GTPBP4 EIF5B NUDT5
RECQL5 ABCB4 ARL1 ATP8B1 ENTPD5 RAB27B NUDT12 TWNK KIF21A TUBB4B DDX4 RAB4B HELB LONP2 KATNAL2 MYH11 MYO1A MSH4 GNAI3 DNAH10 MYH7 KIF2B INO80 ATAD1 MYH15
KIF20A DHX34 MYO18B DHX35 ERCC8 NTPCR RHOG RAB3C ABCA3 DDX27 ATP2A1 RAB30 RHOD ABCB7 EP400 LONRF2 GNA15 ABCB5 NAV2 DDX39A TDRD12 ABCB9 ATP10D MYH14 RAB40C
GNA11 CLU RHEB RAB17 RAB31 TUBAL3 MNAT1 PMS2 IFT27 DNAI2 MYH9 MCM7 ACYP1 DDX20 CDK7 BRIP1 ATP6V1G1 GNL3L KIF2C DCPS DHX38 RAB9B ENTPD6 VPS4B DHX33
ABCB1 KIF6 MFN1 TUBB1 DDX28 ATP6V0C RAB34 RAB9A

Gene set: hydrolase activity, acting on acid anhydrides, in phosphorus-containing anhydrides
Catalysis of the hydrolysis of any acid anhydride which contains phosphorus. (Gene Ontology, GO_0016818)
Link: http://amigo.geneontology.org/amigo/term/GO:0016818
